calcitonin receptor activity (GO:0004948)
Mus musculus, miEAA, GO Annotations indirect mature

microRNAs (11):
mmu-miR-466o-5p, mmu-miR-466d-5p, mmu-miR-466a-5p, mmu-miR-466c-5p, mmu-miR-466b-5p, mmu-miR-466e-5p, mmu-miR-466i-5p, mmu-miR-466p-5p, mmu-miR-466l-5p, mmu-miR-466k, mmu-miR-1187
